abnormal zygomatic arch morphology
Mus musculus, Mouse Genome Informatics, Mammalian Phenotype annotations of single-gene genotypes

any structural anomaly of the bony arch in vertebrates that extends along the side or front of the skull beneath the eye socket and is formed by the temporal process of the zygomatic bone and the zygomatic process of the temporal bone

Identifier: MP:0004469
Synonyms: abnormal malar arch morphology; abnormal zygoma morphology
Parent terms: is a abnormal neurocranium morphology
Child terms with annotated genes: absent zygomatic arch (2); short zygomatic arch (1); thick zygomatic arch (2); zygomatic arch hypoplasia (2)

Genes whose perturbation gives this phenotype (10):
- Cebpb (CCAAT/enhancer binding protein beta): Cebpb<tm1Kish>/Cebpb<tm1Kish> PMID:24885110
- Crkl (Crk like proto-oncogene, adaptor protein): Crkl<snoopy>/Crkl<snoopy> PMID:25565927
- Ednra (endothelin receptor type A): Ednra<m1Mhda>/Ednra<m1Mhda> PMID:27671791
- Fgfr2 (fibroblast growth factor receptor 2): Fgfr2<tm2.3Dsn>/Fgfr2<+> PMID:11274405; Fgfr2<m1Sgg>/Fgfr2<m1Sgg> PMID:20503384
- Gja1 (gap junction protein, alpha 1): Gja1<tm1Kdr>/Gja1<tm1Kdr> PMID:11076975
- Idua (iduronidase, alpha-L): Idua<tm1Efn>/Idua<tm1Efn> PMID:15111796
- Lmna (lamin A): Lmna<tm1Lgf>/Lmna<+> PMID:16862216
- Tbx1 (T-box 1): Tbx1<tm1Pa>/Tbx1<tm1Pa> PMID:11242110; Tbx1<tm1.1Dsr>/Tbx1<tm1.1Dsr> PMID:25209980
- Tcof1 (treacle ribosome biogenesis factor 1): Tcof1<tm1Mjd>/Tcof1<+> PMID:10888597
- Zmpste24 (zinc metallopeptidase, STE24): Zmpste24<tm1Sgy>/Zmpste24<tm1Sgy> PMID:12235369

Further genes annotated to more specific terms (5):
- Kl (klotho)
- Trps1 (transcriptional repressor GATA binding 1)
- Chrd (chordin)
- Runx2 (runt related transcription factor 2)
- Far (first arch)
